KMT2B (lysine methyltransferase 2B)
Homo sapiens, ChEA3 tissue library, brain

Content: genes co-expressed with the factor in samples of this tissue

Co-expressed genes (300):
LENG8, SRRM2, NLGN2, PLEKHG5, ARHGAP33, PRRC2A, MYO9B, PKD1P1, RAI1, ATXN2L, NUMA1, WASH5P, SNRNP70, RP11-958N24.1, RP11-1212A22.1, NCOR2, B4GALNT4, DMPK, ACAP3, GIGYF1, ATN1, CIC, GRIK5, INTS1, POLR2A,
WNK2, PRR12, APC2, ADAMTS10, TTYH3, SRCAP, IDUA, CELSR3, KMT2D, MGRN1, MTCL2, PRKCSH, ZSWIM8, PKD1P6, NPIPA1, U2AF2, UBA1, SYNGAP1, SLC34A3, SREBF2, GAK, FASN, SEMA6C, SLC9A3, TNRC18,
PTPRS, AGRN, OBSCN, CIZ1, IGLON5, LDB1, PLXNB2, MATCAP1, CHD3, TMEM259, SPEG, BAG6, GOLGA8B, TSC2, ULK1, CELSR2, PLCG1, PRRC2B, MROH1, TMEM132A, MAST1, CROCC, EVL, SCAF1, SBF1,
STRN4, MAZ, NISCH, KIF21B, PKD1P5, SGSM2, CHERP, TUBGCP6, EEF2, PLEC, PKD1, SYMPK, AKAP8L, LMTK3, MICAL3, DOT1L, DNAH1, ANAPC2, HDAC10, PLXNA1, PTOV1, ANO8, AC138969.4, SF3A2, LLGL1,
PRR36, CALCOCO1, TNPO2, CELF3, LIME1, CAMSAP3, TSSK5P, MAST2, WASH3P, SF1, TRIO, KRTAP5-1, MYO18A, GOLGA8A, LZTS2, ADGRL1, CDH24, NRBP2, PLXNB1, SUGP2, CCNL2, CPSF1, H1-0, TRIM28, SIN3B,
DDX17, SEC16A, RAB11FIP3, CCDC78, MIB2, ZMIZ2, MAN1B1, PHF1, ARHGEF1, MEGF8, BRSK2, ARFGAP1, ZNF512B, CUL9, LRP1, FBRS, KDM6B, ZC3H7B, CICP14, L1CAM, BCL9L, PTPN23, SBK1, RAB11B, CACNA1H,
GNAS, GGT7, MAPK8IP3, PACS1, MCF2L, RP11-5A19.5, LRCH4, PILRB, MLLT6, GPSM1, DAB2IP, MAPKBP1, CARMIL3, CUL7, MAN2C1, RUSF1, MPRIP, MINK1, CLIP2, TMEM94, OGFR, ZMIZ1, SCRIB, SLC25A29, GRAMD1A,
TEKTIP1, TMEM63B, ACIN1, GPC1, RAVER1, CADM4, CENPT, KHSRP, ARHGEF11, NDOR1, ZNF865, CACNG7, MICAL1, PITPNM1, OBSL1, NEURL4, SKI, MT-ND5, CYP2C58P, C15orf62, USP20, INTS3, CNTFR, CNOT12, CDC42BPB,
ADCY6, SCAP, GOLGA2P7, ABCA7, LAMA5, BTBD2, ACADVL, KDM5C, DBN1, AKT1, SPPL2B, ASIC1, HECTD4, RBM33, CTIF, DCHS1, HNRNPL, CCAR2, UPF1, RERE, SELENON, EFNA2, GANAB, GNB1, RALGDS,
TESK1, GRIN2D, SHC2, DUSP8, SMG5, SRRM3, CYP2D6, MAGED4, MTSS2, NRXN2, NFASC, AP1G2, RTEL1-TNFRSF6B, CCDC136, GRIPAP1, ANKRD52, TAOK2, PACS2, AP2A1, SPTBN4, SDC3, PLCH2, GBF1, CACNA1B, DENND4B,
CACNB3, CACNA2D2, GDI1, CLUH, GPC2, CC2D1A, RNF152P1, YJEFN3, VARS2, NYAP1, PLPPR3, PKN1, EXOC7, PLXNA3, PHF2, FSCN1, FZR1, FGF17, BAHCC1, TNXB, PPFIA3, NFE2L1, NPEPL1, ILF3, GSK3A,
IFT140, NYNRIN, SAMD14, CEP170B, WDR6, SCRT1, TAF1C, ERF, AL034550.1, PPAN-P2RY11, NBEAL2, ADGRB1, MZF1, KCNQ2, SUN1, FAM193B, FBXL19, RUSC1, MAP3K12, UROC1, CARM1, WASH2P, ANKRD13B, WASH7P, DPYSL3
